Organism: Homo sapiens
Source: Rat Genome Database disease ontology annotations
Evidence codes: EXP inferred from experiment; IAGP association of genotype and phenotype

Genes annotated directly (1):
- SEMA4A (semaphorin 4A): EXP from CTD; IAGP from ClinVar; IAGP from OMIM; 2 more

Disease: retinitis pigmentosa 35
A retinitis pigmentosa that has material basis in mutation in the SEMA4A gene on chromosome 1q22.
Identifier: DOID:0110357
Synonyms: RP35
Parent terms: is a autosomal dominant disease; is a autosomal recessive disease; is a retinitis pigmentosa
